positive regulation of vesicle fusion (GO:0031340)
Mus musculus, miEAA, GO Annotations indirect mature

microRNAs (25):
mmu-miR-1981-5p, mmu-miR-5127, mmu-miR-15a-5p, mmu-miR-30e-5p, mmu-miR-3110-5p, mmu-miR-19b-3p, mmu-miR-105, mmu-miR-425-5p, mmu-miR-324-3p, mmu-miR-301b-3p, mmu-miR-34b-5p, mmu-miR-302a-3p, mmu-miR-17-5p, mmu-miR-302d-3p, mmu-miR-291a-3p, mmu-miR-295-3p, mmu-miR-302b-3p, mmu-miR-150-5p, mmu-miR-5125, mmu-miR-24-3p, mmu-miR-1971, mmu-miR-541-5p, mmu-miR-7b-5p, mmu-miR-294-3p, mmu-miR-34a-5p
